Dexchlorpheniramine maleate
Homo sapiens, DSigDB

Evidence: approved drug, PubChem bioassay activity

Targets (6):
- IL1B (interleukin 1 beta)
- TNNI3 (troponin I3, cardiac type)
- TNNT2 (troponin T2, cardiac type)
- TNNC1 (troponin C1, slow skeletal and cardiac type)
- RGS4 (regulator of G protein signaling 4)
- HRH1 (histamine receptor H1)
